UNC2025
Homo sapiens, Probes & Drugs

Targets (11):
- KIT (KIT proto-oncogene, receptor tyrosine kinase): biochemical pActivity 8.09
- NUAK1 (NUAK family kinase 1): biochemical pActivity 8.1
- NTRK1 (neurotrophic receptor tyrosine kinase 1): biochemical pActivity 8.78
- MERTK (MER proto-oncogene, tyrosine kinase): inhibitor; biochemical pActivity 9.13; cellular pActivity 7.8
- AXL (AXL receptor tyrosine kinase): biochemical pActivity 7.94; cellular pActivity 6.91
- SIK2 (salt inducible kinase 2): biochemical pActivity 8.24
- TYRO3 (TYRO3 protein tyrosine kinase): biochemical pActivity 8.0; cellular pActivity 6.52
- NTRK3 (neurotrophic receptor tyrosine kinase 3): biochemical pActivity 8.36
- FLT3 (fms related receptor tyrosine kinase 3): inhibitor; biochemical pActivity 9.1; cellular pActivity 7.85
- SLK (STE20 like kinase): biochemical pActivity 8.21
- MET (MET proto-oncogene, receptor tyrosine kinase): biochemical pActivity 6.44
